# forelimb morphogenesis

Organism: Homo sapiens
Source: Harmonizome dataset GO Biological Process Annotations 2023
Set type: biological process
Association: gene-biological process associations from curated gene annotations
Measurement: association by literature curation

The process in which the anatomical structures of the forelimb are generated and organized. The forelimbs are the front limbs of an animal, e.g. the arms of a human. (Gene Ontology, GO_0035136)

Genes (10):
- CACNA1C (calcium voltage-gated channel subunit alpha1 C)
- NIPBL (NIPBL cohesin loading factor)
- OSR2 (odd-skipped related transciption factor 2)
- OXSR1 (oxidative stress responsive kinase 1)
- TBX3 (T-box transcription factor 3)
- TBX5 (T-box transcription factor 5)
- TFAP2A (transcription factor AP-2 alpha)
- TFAP2B (transcription factor AP-2 beta)
- WNT7A (Wnt family member 7A)
- ZNF358 (zinc finger protein 358)

Link: http://amigo.geneontology.org/amigo/term/GO_0035136
